LS-411N (part 1 of 2)
Homo sapiens, Harmonizome dataset COSMIC Cell Line Gene Mutation Profiles

disease: colorectal carcinoma (Cell Line Ontology, CLO_0007406)

Set type: cell line
Association: gene-cell line associations by mutation of gene in cell line
Measurement: gene mutation by data aggregation

Genes (4670):
A2M, A2ML1, AADACL4, AAMP, AARS2, AASDH, AASS, ABAT, ABCA1, ABCA10, ABCA12, ABCA13, ABCA2, ABCA3, ABCA5, ABCA6, ABCA7, ABCA8, ABCA9, ABCB11, ABCB4, ABCB5, ABCB7, ABCB9, ABCC10,
ABCC11, ABCC4, ABCC6, ABCC8, ABCD4, ABCF1, ABCG1, ABCG5, ABI1, ABI3, ABI3BP, ABLIM1, ABLIM3, ABTB2, ABTB3, ACAA2, ACACA, ACAD10, ACAD11, ACADM, ACADSB, ACAN, ACBD4, ACCSL, ACD,
ACE, ACE2, ACIN1, ACKR1, ACKR3, ACMSD, ACO1, ACOD1, ACOT11, ACOT12, ACOT13, ACOX2, ACRBP, ACSBG2, ACSF3, ACSM2A, ACSM2B, ACSM3, ACSM4, ACSM5, ACSS1, ACTBL2, ACTL6A, ACTL7B, ACTN2,
ACTR10, ACVR1B, ADA2, ADAM2, ADAM22, ADAM28, ADAM29, ADAM32, ADAMTS10, ADAMTS12, ADAMTS16, ADAMTS17, ADAMTS18, ADAMTS19, ADAMTS2, ADAMTS20, ADAMTS3, ADAMTS4, ADAMTS6, ADAMTS9, ADAMTSL1, ADAMTSL2, ADAMTSL3, ADAMTSL5, ADAR,
ADAT1, ADAT2, ADCK1, ADCY10, ADCY2, ADCY3, ADCY5, ADCY6, ADCY7, ADCY9, ADCYAP1R1, ADD1, ADGB, ADGRA1, ADGRA2, ADGRA3, ADGRB2, ADGRB3, ADGRE1, ADGRE2, ADGRF1, ADGRF2P, ADGRG1, ADGRG4, ADGRG6,
ADGRG7, ADGRL3, ADGRL4, ADGRV1, ADH1A, ADH4, ADHFE1, ADPGK, ADRA1B, ADSL, ADTRP, AEBP1, AFDN, AFF1, AFF2, AFG1L, AFG3L2, AGAP1, AGBL1, AGER, AGGF1, AGL, AGO2, AGPAT4, AGPAT5,
AGRN, AGTRAP, AGXT, AHCTF1, AHCYL2, AHDC1, AHNAK, AHNAK2, AHR, AHRR, AHSA1, AIDA, AJAP1, AK5, AKAP1, AKAP10, AKAP12, AKAP13, AKAP5, AKAP8L, AKAP9, AKR1B1, AKR1B15, AKR1C1, AKT2,
ALDH18A1, ALDH1L1, ALDH3A2, ALDH6A1, ALG10, ALG10B, ALG3, ALG8, ALK, ALKBH7, ALKBH8, ALMS1, ALOX12, ALOX5, ALPG, ALPK1, ALPK3, ALPP, ALS2CL, AMBP, AMBRA1, AMER2, AMIGO1, AMIGO3, AMPD1,
AMPD2, AMY2B, ANAPC1, ANAPC7, ANGEL2, ANGPT1, ANGPTL2, ANK1, ANK2, ANK3, ANKAR, ANKEF1, ANKFN1, ANKHD1, ANKHD1-EIF4EBP3, ANKLE1, ANKRD12, ANKRD13B, ANKRD13C-DT, ANKRD18A, ANKRD20A4P, ANKRD26, ANKRD28, ANKRD30A, ANKRD30B,
ANKRD31, ANKRD36C, ANKRD39, ANKRD44, ANKRD45, ANKRD49, ANKRD50, ANKRD6, ANKRD62, ANKS1B, ANLN, ANO1, ANO2, ANO4, ANO5, ANP32A, ANP32CP, ANXA13, ANXA3, ANXA5, ANXA6, AOC3, AOX1, AP1G1, AP1S1,
AP2B1, AP3B1, AP3B2, AP3D1, AP5Z1, APAF1, APC, APLP1, APOA1, APOA4, APOB, APOBEC4, APOBR, APOF, APPBP2, APPL1, AQP2, AQP7, ARAP2, ARAP3, ARFGAP2, ARFGEF1, ARFIP2, ARG2, ARHGAP10,
ARHGAP17, ARHGAP21, ARHGAP22, ARHGAP24, ARHGAP25, ARHGAP28, ARHGAP30, ARHGAP31, ARHGAP33, ARHGAP39, ARHGAP40, ARHGAP44, ARHGAP6, ARHGAP9, ARHGEF10, ARHGEF10L, ARHGEF12, ARHGEF17, ARHGEF26, ARHGEF38, ARHGEF7, ARID1A, ARID1B, ARID2, ARID4A,
ARID5B, ARIH1, ARL3, ARL4A, ARL6, ARMC2, ARMC8, ARMC9, ARMCX5, ARPC1A, ARPC1B, ARPC2, ARSD, ARSG, ARSH, ARSJ, ARSL, ART1, ASAP2, ASB1, ASB10, ASB14, ASB18, ASB3, ASCC3,
ASH1L, ASIC2, ASIC3, ASIC4, ASNS, ASPH, ASTN1, ASTN2, ASXL1, ATAD2B, ATAD3A, ATAD5, ATCAY, ATE1, ATF6B, ATG13, ATG14, ATG16L2, ATG4C, ATM, ATP10A, ATP10B, ATP10D, ATP11A, ATP11C,
ATP13A3, ATP13A4, ATP1A3, ATP2A1, ATP2A3, ATP2B1, ATP2B4, ATP2C1, ATP2C2, ATP6V0A4, ATP6V0E2, ATP6V1B1, ATP6V1F, ATP6V1H, ATP7B, ATP8A1, ATP8A2, ATP9A, ATPAF1, ATR, ATRIP, ATRN, ATRX, ATXN1, ATXN3,
ATXN7, ATXN7L1, AUP1, AURKAIP1, AUTS2, B3GAT2, B3GNT8, B4GALNT2, B4GALNT3, B4GALT5, B9D2, BACH2, BAG2, BAG4, BAG5, BAG6, BAIAP2L1, BANK1, BAP1, BARD1, BAZ1A, BAZ1B, BBS10, BBX, BCAN,
BCAP29, BCAR3, BCAS2, BCAS3, BCL11A, BCL11B, BCL2L12, BCL2L14, BCL6, BCL9L, BCO2, BCOR, BCORL1, BCR, BDH2, BDP1, BEGAIN, BEND2, BEND3, BEND5, BEND7, BET1L, BFSP1, BHMT, BHMT2,
BICDL1, BICRAL, BIRC6, BLTP1, BLTP3A, BLTP3B, BLVRA, BMP2K, BMPER, BMPR1A, BMPR1B, BMPR2, BMS1, BOC, BOD1L1, BPTF, BRAF, BRCA2, BRD1, BRD10, BRD2, BRD3, BRD4, BRD7, BRF1,
BRIP1, BRMS1, BSDC1, BTAF1, BTBD1, BTBD10, BTBD16, BTBD7, BTBD8, BTN2A1, BTN2A2, BTN3A1, BTN3A3, BYSL, C1QL3, C1QTNF1, C1RL, C2CD3, C2CD5, C3, C3AR1, C5, C6, C7, C8A,
C9, CA10, CA14, CA6, CA7, CABP4, CABYR, CACNA1B, CACNA1C, CACNA1D, CACNA1E, CACNA1H, CACNA2D1, CACNA2D4, CACNB2, CACNG2, CAD, CADM1, CAGE1, CALB1, CALCRL, CAMK1G, CAMK2B, CAMK2D, CAMSAP1,
CAMSAP2, CAMSAP3, CAMTA1, CAND1, CANT1, CANX, CAPN10, CAPN14, CAPN2, CAPN3, CAPN5, CAPNS2, CAPRIN1, CAPRIN2, CAPS2, CARD11, CARD6, CARM1, CARMIL1, CARMIL3, CARS2, CASD1, CASP10, CASP14, CASP3,
CASP4, CASP8, CASP8AP2, CASR, CASS4, CAST, CATSPERG, CATSPERT, CAVIN1, CBFA2T2, CBLB, CBLC, CBLL1, CBX3, CC2D1A, CC2D2A, CCAR1, CCDC112, CCDC121, CCDC127, CCDC136, CCDC138, CCDC14, CCDC140, CCDC142,
CCDC144A, CCDC144CP, CCDC149, CCDC15, CCDC18, CCDC180, CCDC191, CCDC28B, CCDC62, CCDC66, CCDC71, CCDC73, CCDC74B, CCDC77, CCDC8, CCDC80, CCDC85A, CCDC88A, CCDC88C, CCDC91, CCIN, CCKAR, CCKBR, CCL28, CCN6,
CCND2, CCNJ, CCNJL, CCNT1, CCNYL2, CCPG1, CCR5, CCSER1, CCSER2, CCT6B, CCT8, CD101, CD109, CD160, CD163, CD163L1, CD164, CD19, CD1A, CD1E, CD200R1, CD27, CD33, CD4, CD58,
CD74, CD96, CD99L2, CDAN1, CDC25B, CDC25C, CDC40, CDC42BPA, CDC42BPB, CDC42EP4, CDC5L, CDC73, CDH10, CDH11, CDH12, CDH16, CDH2, CDH20, CDH22, CDH23, CDH24, CDH26, CDH3, CDH7, CDH8,
CDH9, CDHR1, CDHR3, CDK11B, CDK13, CDK15, CDK17, CDK20, CDK4, CDK5RAP1, CDK5RAP2, CDKL4, CDKL5, CDKN1A, CDYL2, CEACAM18, CEACAM6, CEACAM7, CEBPZ, CECR2, CELA2B, CELF1, CELF3, CELSR1, CELSR2,
CELSR3, CEMIP, CEMIP2, CENPA, CENPC, CENPF, CENPI, CENPL, CENPO, CENPP, CENPQ, CENPU, CEP104, CEP112, CEP152, CEP162, CEP170, CEP19, CEP192, CEP250, CEP350, CEP43, CEP63, CEP72, CEP85,
CEP85L, CEP89, CEP97, CERKL, CES5A, CETN1, CFAP43, CFAP45, CFAP46, CFAP52, CFAP58, CFAP65, CFH, CFHR1, CFHR5, CFTR, CGAS, CGNL1, CHD3, CHD4, CHD5, CHD6, CHD7, CHD8, CHD9,
CHDH, CHEK1, CHEK2, CHFR, CHI3L2, CHIT1, CHM, CHML, CHPF2, CHRNA2, CHRNA9, CHRNB4, CHRNG, CHST10, CHST15, CHST4, CHST6, CHSY1, CIAO3, CIC, CIITA, CILP, CIZ1, CKAP2, CKAP4,
CLCN3, CLDN15, CLDN25, CLDN7, CLEC2A, CLEC4A, CLEC4G, CLIP2, CLIP3, CLIP4, CLLU1-AS1, CLP1, CLSTN2, CLSTN3, CLTC, CLU, CLUH, CLUL1, CLYBL, CMAS, CMTM8, CMYA5, CNDP1, CNGA3, CNGB3,
CNKSR1, CNKSR2, CNMD, CNOT12, CNOT2, CNOT4, CNOT7, CNR2, CNRIP1, CNTD1, CNTLN, CNTN1, CNTN2, CNTN4, CNTN5, CNTN6, CNTNAP1, CNTNAP2, CNTNAP3B, CNTRL, CNTROB, COBL, COBLL1, COG1, COG2,
COG3, COG5, COG6, COG7, COL11A1, COL12A1, COL14A1, COL15A1, COL16A1, COL17A1, COL18A1, COL1A2, COL20A1, COL21A1, COL22A1, COL24A1, COL27A1, COL2A1, COL3A1, COL4A1, COL4A2, COL4A3, COL4A4, COL4A5, COL5A1,
COL5A3, COL6A3, COL6A5, COL6A6, COL8A1, COL9A1, COLEC10, COLGALT1, COLQ, COMMD7, COMP, COP1, COPE, COPS3, COPS5, COPS6, COPS7B, COQ3, COQ7, COQ8A, CORO1A, CORO2A, CORO6, CORO7, COX10,
COX15, COX6C, CP, CPAMD8, CPAP, CPB2, CPEB4, CPED1, CPM, CPN1, CPNE5, CPNE6, CPNE7, CPS1, CPSF4, CPSF4L, CPT1C, CPTP, CPVL, CPXM2, CR1, CR2, CRACD, CRAMP1, CRB1,
CRB2, CRBN, CREB3L2, CREB5, CREBBP, CRELD2, CRIPTO, CRISP3, CRMP1, CROT, CRTAC1, CRTAM, CRYBB1, CSAD, CSGALNACT2, CSMD1, CSMD2, CSMD3, CSNK1G3, CSPG4, CSPP1, CST11, CST6, CSTF1, CTCF,
CTCFL, CTDP1, CTDSP1, CTLA4, CTNNA3, CTNNBL1, CTPS1, CTPS2, CTSA, CTSD, CTSE, CTSL, CTSZ, CTTN, CTTNBP2, CTU2, CUBN, CUL2, CUL4A, CUL7, CUL9, CUTC, CUX1, CUZD1, CWC22,
CWC25, CWC27, CXCL6, CXCR2, CXXC1, CYB5D2, CYFIP1, CYFIP2, CYP11B2, CYP19A1, CYP26C1, CYP27B1, CYP2A7, CYP2A7P1, CYP2D6, CYP2F1, CYP2R1, CYP2S1, CYP3A43, CYP3A5, CYP4A11, CYP4F11, CYP4V2, CYP7A1, CYP8B1,
CYTH2, DAAM1, DAB1, DACT1, DACT2, DAG1, DAGLA, DAO, DAP3, DAPK1, DAW1, DBF4, DBH, DBN1, DBNDD2, DBNL, DBR1, DCAF1, DCAF12L1, DCAF13, DCAF15, DCAF17, DCAF4, DCAF6, DCAF8L1,
DCC, DCDC1, DCHS1, DCHS2, DCLK1, DCLK2, DCLRE1C, DCPS, DCSTAMP, DCUN1D1, DDAH2, DDB1, DDC, DDIT4, DDN, DDX10, DDX12P, DDX19A, DDX21, DDX23, DDX31, DDX39A, DDX39B, DDX3X, DDX4,
DDX49, DDX60, DDX60L, DEFB106B, DEFB125, DELE1, DENND3, DENND4A, DENND4C, DENND5A, DENND6A, DEPDC1B, DEPDC5, DESI1, DGAT2, DGKB, DGKH, DGKI, DHRS7, DHTKD1, DHX16, DHX34, DHX36, DHX37, DHX38,
DHX40, DHX58, DIAPH1, DIAPH3, DICER1, DIDO1, DIP2A, DIP2B, DIP2C, DISC1, DISP1, DISP2, DISP3, DKK2, DKK4, DLAT, DLC1, DLEC1, DLG1, DLG2, DLG5, DLGAP3, DLGAP4, DLK1, DLL4,
DLX3, DMAP1, DMBT1, DMD, DMRTA1, DMXL1, DMXL2, DNAAF10, DNAAF4, DNAH1, DNAH10, DNAH11, DNAH14, DNAH2, DNAH5, DNAH7, DNAH8, DNAH9, DNAI1, DNAJA2, DNAJA4, DNAJB14, DNAJB2, DNAJC11, DNAJC13,
DNAJC16, DNAJC21, DNAJC6, DNAL1, DNM3, DNMBP, DNMT3A, DNMT3B, DNPEP, DOC2A, DOCK1, DOCK2, DOCK3, DOCK4, DOCK5, DOCK7, DOCK8, DOCK9, DOT1L, DPH3P1, DPP6, DPP7, DPPA2, DPPA3, DPY19L1,
DPY30, DPYD, DPYSL2, DPYSL4, DQX1, DRC1, DRC11, DRC2, DRC7, DRD2, DRD4, DROSHA, DSCAM, DSE, DSEL, DSPP, DST, DTX1, DTX4, DUOX2, DUOXA1, DUS4L, DUSP16, DUSP19, DUSP22,
DVL1, DYNC1I1, DYNC2H1, DYNC2I1, DYNC2I2, DYRK1B, DYRK3, DYRK4, DZANK1, DZIP1, DZIP1L, DZIP3, E2F7, E2F8, EBF1, EBF2, EBF3, EBNA1BP2, ECHDC1, ECHDC2, ECHS1, ECI2, EDC4, EDIL3, EEA1,
EEF1AKMT3, EEIG2, EFCAB11, EFCAB5, EFCAB6, EFCAB7, EFCAB8, EFHB, EFHC1, EFHC2, EFNB2, EFNB3, EFR3A, EGFLAM, EGFR, EGLN1, EGR2, EGR3, EHMT1, EI24, EIF2A, EIF2AK3, EIF2AK4, EIF3D, EIF3M,
EIF4G1, EIF5B, EIPR1, ELAPOR2, ELFN1, ELK1, ELOA, ELOA3P, ELOVL4, ELOVL6, ELP1, ELP4, EMCN, EME1, EMILIN2, EML3, EML5, EML6, ENHO, ENOX1, ENPP1, ENPP3, ENPP7, ENTHD1, ENTPD2,
ENTPD3, ENTPD6, ENTREP1, ENTREP3, ENY2, EP300, EP400, EP400P1, EPB41L1, EPB41L3, EPB41L5, EPC1, EPC2, EPHA10, EPHA2, EPHA3, EPHA4, EPHA5, EPHA7, EPHB1, EPHB2, EPHB3, EPHB4, EPHX2, EPM2AIP1,
EPN2, EPPIN, EPPK1, EPRS1, EPS8L1, EPSTI1, EPX, ERAP2, ERBB2, ERBB3, ERBB4, ERC1, ERCC6, ERCC6L, EREG, ERF, ERG, ERGIC2, ERI2, ERICH6, ERN1, ERN2, ERP27, ERP29, ERV3-1,
ESCO1, ESM1, ESPL1, ESRP2, ESRRB, ESX1, ESYT1, ESYT3, ETFB, ETFDH, ETV6, ETV7, EVA1A, EVC, EVI2B, EVPL, EXD3, EXOC3L2, EXOC4, EXOC6, EXOC6B, EXOC8, EXOSC10, EXPH5, EXT1,
EXT2, EXTL1, EXTL3, EYA3, EYA4, EYS, F11, F12, F2, F2R, F8, FAABTP, FAF1, FAM110B, FAM111A, FAM111B, FAM114A2, FAM120C, FAM124B, FAM133A, FAM135A, FAM135B, FAM13A, FAM13B, FAM153CP,
FAM170A, FAM184B, FAM185A, FAM186A, FAM186B, FAM193A, FAM193B, FAM234A, FAM234B, FAM3C, FAM43B, FAM47A, FAM47E, FAM78B, FAM81A, FAM90A20, FAM91A1, FAN1, FANCA, FANCD2, FANCM, FAP, FARP1, FARP2, FAS,
FASN, FASTKD5, FAT2, FAT3, FAT4, FBN3, FBXL3, FBXL5, FBXL7, FBXO11, FBXO24, FBXO3, FBXO30, FBXO32, FBXO38, FBXO39, FBXO40, FBXO42, FBXO44, FBXO45, FBXO7, FBXW10B, FBXW5, FBXW7, FBXW9,
FCER1A, FCGR2A, FCGR3A, FCHO1, FCN1, FCN2, FEM1C, FEN1, FER, FER1L5, FERMT3, FEZF1, FGA, FGD2, FGD4, FGD5, FGD6, FGF16, FGF18, FGF21, FGF23, FGF5, FGFBP1, FGFR1, FGR,
FHAD1, FHIP2A, FHL3, FHOD1, FHOD3, FIBIN, FIGN, FIGNL1, FILIP1L, FIZ1, FKBP11, FKBP15, FKBP4, FKBP7, FKBP9, FLACC1, FLAD1, FLG, FLG2, FLNB, FLNC, FLOT2, FLT1, FLT3, FLVCR2,
FMN1, FMN2, FMNL2, FMO5, FN1, FNDC3A, FNDC5, FNDC7, FOCAD, FOLH1, FOLR3, FOXA1, FOXB2, FOXF1, FOXI1, FOXI2, FOXJ2, FOXK1, FOXK2, FOXL2, FOXO3, FOXP2, FOXR2, FOXRED1, FPGS,
FPR1, FRAS1, FREM1, FREM3, FRG2B, FRG2C, FRMD4A, FRMD6, FRMPD3, FRMPD4, FRRS1, FRY, FSCN3, FSD1, FSD1L, FSHR, FSIP2, FSTL4, FTCD, FTSJ3, FUCA1, FURIN, FUT1, FXR2, FYCO1,
FZD2, FZD7, FZD8, FZR1, G2E3, G6PD, GAA, GABBR1, GABPA, GABPB2, GABRA3, GABRA4, GABRG1, GABRG2, GABRP, GABRR1, GAD2, GADD45B, GADL1, GALM, GALNS, GALNT10, GALNT2, GALNT3, GANAB,
GANC, GAP43, GAPVD1, GARIN3, GARIN4, GARIN5A, GARNL3, GARS1, GART, GAS2, GATA3, GATAD2A, GATM, GBA2, GBE1, GBF1, GBGT1, GBP3, GBP6, GBP7, GBX1, GCC1, GCDH, GCLM, GCN1,
GCNT2, GCNT4, GDF2, GDF6, GDPD3, GEM, GFM1, GFRA1, GFUS, GGH, GGNBP2, GH2, GIGYF1, GIMAP8, GIPC3, GJA1, GJB2, GJB3, GJB6, GJC1, GLB1, GLB1L, GLB1L2, GLDC, GLDN,
GLE1, GLI1, GLI3, GLI4, GLIPR1, GLO1, GLRA1, GLRB, GLRX3, GLYATL3, GMDS, GMEB2, GMNC, GMPS, GNA11, GNAS, GNAT2, GNB2, GNE, GNG4, GNL3, GNRHR, GOLGA1, GOLGA3, GOLGA4,
GOLGA6C, GOLGA8B, GOLGA8R, GOLGB1, GOLIM4, GORAB, GORASP1, GORASP2, GOT1L1, GPAA1, GPAM, GPAT2, GPATCH11, GPATCH2, GPATCH3, GPATCH8, GPC4, GPC5, GPCPD1, GPLD1, GPM6A, GPR107, GPR137, GPR142, GPR148,
GPR149, GPR15, GPR158, GPR160, GPR161, GPR171, GPR176, GPR180, GPR22, GPR37, GPR75, GPR84, GPR85, GPRASP1, GPRC5D, GPRIN1, GPRIN3, GRAMD2A, GRB10, GREB1L, GRIA3, GRIA4, GRID1, GRID2, GRID2IP,
GRIK1, GRIK2, GRIK3, GRIK4, GRIK5, GRIN2A, GRIN2B, GRIN2D, GRIP2, GRK3, GRM1, GRM3, GRM5, GRM6, GRM7, GRWD1, GSDMB, GSDMC, GSE1, GSG1L, GSN, GSR, GSTCD, GSTP1, GTF2H1,
GTF2I, GTF2IRD1, GTF2IRD2B, GTF3C1, GTF3C4, GTPBP2, GTSE1, GUCY1A1, GUCY2C, GUCY2D, GUCY2F, GULP1, GUSB, GYG1, GYS2, GZF1, GZMA, H19, H2AC17, H2AJ, H2BC1, H2BC14, H2BC3, H3-5, H3-7,
H4C13, HABP2, HACL2, HAGH, HAL, HAO1, HARS1, HARS2, HAS3, HASPIN, HAX1, HBM, HCFC2, HCK, HCN1, HCN3, HCN4, HCRTR2, HDAC10, HDAC2, HDAC5, HDAC7, HDAC8, HDAC9, HDC,
HDGF, HDGFL3, HDLBP, HEATR1, HEATR4, HEATR6, HECA, HECTD2, HECW1, HECW2, HELQ, HELZ, HEPH, HERC1, HERC2, HERC3, HERC5, HERPUD1, HFE, HFM1, HGSNAT, HHAT, HHEX, HHIP, HHIPL2,
HIGD1C, HINFP, HIP1R, HIPK1, HIPK2, HIPK3, HIRA, HIVEP1, HIVEP2, HIVEP3, HJURP, HKDC1, HLA-C, HLF, HLTF, HLX, HM13, HMCN1, HMGB1, HMGN1, HMGXB3, HMMR, HMX2, HNF1B, HNRNPA0,
HNRNPA1, HNRNPA1L2, HNRNPA2B1, HNRNPA3, HNRNPCL1, HNRNPD, HNRNPH1, HNRNPL, HNRNPU, HOGA1, HOMER2, HOOK3, HOXA1, HOXA3, HOXA6, HOXA9, HOXB4, HOXB5, HOXB6, HOXC10, HOXC8, HOXD10, HP1BP3, HPS1, HPS4,
HPS5, HPX, HR, HRH4, HRNR, HS3ST1, HS3ST2, HS6ST2, HS6ST3, HSD17B2, HSF2, HSP90B1, HSPA12A, HSPA12B, HSPA14, HSPA1L, HSPB7, HSPG2, HSPH1, HTR1B, HTR1E, HTR2B, HTR3B, HTR3E, HTT,
HUWE1, HYAL1, HYAL3, HYDIN, HYOU1, IARS1, IARS2, IBTK, ICA1, ICE2, IDE, IDNK, IFFO1, IFI35, IFIT1B, IFNA5, IFNA6, IFNK, IFNLR1, IFNW1, IFRD1, IFT172, IFT20, IFT81, IFT88,
IGDCC4, IGF1R, IGF2BP3, IGF2R, IGFBP7, IGFN1, IGLON5, IGSF1, IGSF10, IGSF11, IGSF21, IGSF22, IGSF5, IGSF8, IGSF9, IGSF9B, IL10RA, IL12RB2, IL13RA1, IL15RA, IL16, IL17RB, IL17RD, IL17RE, IL18,
IL1R2, IL20, IL20RA, IL20RB, IL21R, IL27RA, IL4R, IL5RA, IL6, IL7R, ILDR2, ILF3, ILK, ILKAP, IMPA1, IMPG1, INCENP, ING3, INO80D, INPP4B, INPP5A, INPP5B, INPP5J, INS, INS-IGF2,
INSIG2, INSYN2A, INSYN2B, INTS1, INTS2, INTS6, INTS6L, INTS7, INTS8, IPO11, IPO5, IPO7, IQCB1, IQCE, IQCH, IQCJ-SCHIP1, IQGAP1, IQGAP3, IQSEC3, IRAK2, IRAK4, IREB2, IRF4, IRF5, IRF6,
IRF8, IRF9, IRX1, IRX6, ISLR, ISM2, ITFG1, ITGA1, ITGA10, ITGA11, ITGA3, ITGA4, ITGA5, ITGA6, ITGA8, ITGAX, ITGB1, ITGB4, ITGB5, ITGB6, ITGB7, ITGB8, ITIH2, ITIH5, ITIH6,
ITK, ITLN1, ITLN2, ITPKB, ITPR1, ITPR2, ITPRID1, ITPRIP, ITSN2, IVD, IVNS1ABP, IZUMO4, JADE1, JAG1, JAG2, JAK2, JAK3, JAKMIP2, JAKMIP3, JAM3, JCAD, JMJD1C, JOSD2, JPT2, JRKL,
JSRP1, JUND, KALRN, KANSL1, KASH5, KAT6B, KATNAL1, KCNA5, KCNA6, KCNAB1, KCNC1, KCNC2, KCND1, KCNE1, KCNH5, KCNH7, KCNJ10, KCNJ15, KCNK13, KCNK5, KCNMA1, KCNMB2, KCNN1, KCNN3, KCNQ1,
KCNQ3, KCNQ4, KCNS2, KCNU1, KCNV2, KCTD11, KCTD18, KCTD19, KDM1B, KDM2B, KDM3B, KDM4B, KDM4D, KDM5A, KDM6B, KDM8, KDR, KHDC1L, KHDRBS1, KHDRBS2, KHNYN, KIAA0319, KIAA0319L, KIAA0825, KIAA1210,
KIAA1217, KIAA1549, KIAA1586, KIAA1671, KIF13A, KIF15, KIF16B, KIF19, KIF1B, KIF20A, KIF20B, KIF21A, KIF24, KIF25, KIF26B, KIF4A, KIF5A, KIF5C, KIFAP3, KIFC1, KIR2DL4, KIR3DL1, KIR3DL2, KIR3DX1, KIRREL2,
KLB, KLC2, KLF12, KLF15, KLF17, KLF3, KLF5, KLHDC1, KLHDC7A, KLHL1, KLHL25, KLHL29, KLHL3, KLHL31, KLHL32, KLHL35, KLHL4, KLHL7, KLK12, KLRB1, KLRC1, KLRC2, KLRG2, KMO, KMT2A,
KMT2C, KMT2D, KMT5A, KMT5B, KNDC1, KNL1, KNTC1, KPNA1, KPNA3, KPNA6, KPNB1, KPRP, KRABD3, KRABD5, KREMEN2, KRIT1, KRT25, KRT3, KRT33A, KRT34, KRT35, KRT38, KRT72, KRT74, KRT8,
KRT82, KRT83, KRT84, KRTAP10-3, KRTAP10-4, KRTAP10-6, KRTAP13-1, KRTAP26-1, KRTAP5-2, KRTAP9-1, KSR2, KTI12, KTN1, KY, L3MBTL3, LACTB, LAMA1, LAMA2, LAMA3, LAMA4, LAMB1, LAMB2, LAMB3, LAMC2, LAMC3,
LAMP2, LANCL2, LARGE2, LARP4, LARP6, LATS1, LATS2, LBP, LBR, LCAT, LCE1C, LCK, LCN8, LCNL1, LCP1, LCT, LCTL, LDHD, LDLRAD3, LDLRAP1, LECT2, LEKR1, LEMD3, LGALS3BP, LGALS9,
LGMN, LGR5, LGR6, LGSN, LHFPL1, LHFPL2, LHFPL3, LHFPL6, LHX1, LHX6, LHX8, LIG1, LIG3, LILRA5, LILRB2, LILRB5, LIM2, LIMCH1, LIMS2, LIN37, LIN7A, LINS1, LIPC, LIPH, LIPT1,
LMLN, LMNB1, LMO7, LMOD1, LMOD2, LMTK2, LMX1A, LNPEP, LOC81691, LONP2, LONRF2, LONRF3, LOX, LOXL2, LOXL4, LPA, LPAR1, LPCAT1, LPCAT3, LPL, LPO, LPP, LRBA, LRFN5, LRGUK,
LRIG1, LRIT1, LRIT2, LRP1, LRP12, LRP1B, LRP2, LRP5, LRP6, LRPPRC, LRRC14B, LRRC17, LRRC31, LRRC37B, LRRC4, LRRC40, LRRC41, LRRC45, LRRC47, LRRC4B, LRRC4C, LRRC53, LRRC55, LRRC56, LRRC66,
LRRC69, LRRC8B, LRRC8D, LRRD1, LRRIQ1, LRRK1, LRRK2, LRRN1, LRRN3, LRRN4, LRRTM1, LRRTM2, LRRTM4, LRSAM1, LRTM1, LRTM2, LRWD1, LSAMP, LSS, LTA4H, LTBP1, LTBP2, LTBP4, LUZP2, LUZP4,
LY6E, LY9, LYAR, LYN, LYPD3, LYPD5, LYSMD1, LYSMD3, LYST, LYZ, MAB21L1, MAB21L2, MACF1, MACROH2A2, MADCAM1, MADD, MAGEA4, MAGEA6, MAGEB16, MAGEB18, MAGEB4, MAGEB6, MAGEC1, MAGEE1, MAGI1,
MAGI2, MAK, MAK16, MAML3, MAN1A2, MAN1C1, MAN2A1, MAN2B2, MANSC4, MAOA, MAP1A, MAP1B, MAP1LC3C, MAP1S, MAP2, MAP2K1, MAP2K2, MAP2K4, MAP2K5, MAP3K10, MAP3K13, MAP3K19, MAP3K2, MAP3K3, MAP3K4,
MAP3K5, MAP4K5, MAP6, MAP7, MAP7D1, MAP7D2, MAPK10, MAPK3, MAPK4, MAPK8IP1, MAPKAP1, MAPKAPK5, MAPRE1, MARCHF10, MARCHF3, MARCHF6, MARCHF7, MARCHF8, MARK1, MARK3, MARS1, MARVELD2, MASP2, MAST1, MATCAP2,
MATN2, MAU2, MB21D2, MBD1, MBD4, MBD5, MBD6, MBL2, MBOAT1, MBOAT4, MC5R, MCC, MCCC1, MCF2L, MCM10, MCM2, MCM4, MCM6, MCM7, MCMDC2, MCOLN2, MDGA1, MDM2, MDN1, ME3,
MEAK7, MECP2, MED1, MED12L, MED13, MED20, MED22, MED25, MED28, MED30, MEF2A, MEGF10, MEGF8, MEI1, MEIS1, MEPCE, MERTK, MET, METAP2, METTL1, METTL15, METTL2A, MFAP4, MFGE8, MFHAS1,
MFN1, MFN2, MFSD2A, MFSD2B, MGA, MGAM, MGAT1, MGAT2, MGAT5, MICAL2, MICALL2, MIEF2, MIIP, MINDY3, MINK1, MIR3654, MIS18BP1, MIX23, MKI67, MKKS, MKLN1, MKNK2, MKRN3, MLC1, MLF1,
MLF2, MLH1, MLKL, MLLT10, MLLT6, MLXIP, MMAA, MMACHC, MMEL1, MMP11, MMP14, MMP28, MMRN1, MMRN2, MMS22L, MMUT, MN1, MNDA, MNMIP1, MOAP1, MOB4, MOGS, MON2, MORF4L1, MORN3,
MPDZ, MPEG1, MPG, MPP4, MPPED1, MPV17L, MPZ, MRAS, MRE11, MREG, MRM1, MRM2, MROH1, MROH2A, MROH2B, MRPL20, MRPL24, MRPL39, MRPL42, MRPL53, MRPS17, MRPS18A, MRPS18B, MRPS18C, MRPS22
